flavonoid binding
Mus musculus, Gene Ontology annotations

Binding to a flavonoid, a compound containing two or more aromatic rings, each bearing at least one aromatic hydroxyl and connected with a carbon bridge.

Identifier: GO:0097243
Parent terms: is a binding
Aspect: molecular function
Evidence codes: IEA electronic annotation; ISO sequence orthology; ISS sequence or structural similarity

Genes annotated directly (2):
- Ip6k2 (inositol hexaphosphate kinase 2): enables, ISS; ISO
- Ipmk (inositol polyphosphate multikinase): enables, IEA; ISO
